Organism: Mus musculus
Source: RegNetwork

Targets (14):
Smarcb1, Smarca4, Tbp, Tbpl2, Smarce1, Tbpl1, Mmp3, Mapk3, Crebbp, Pou5f1, Cers2, Mapk1, Tie1, Myc

Regulator: Ets2 (Ets proto-oncogene 2, transcription factor)
